FABP2 (Homo sapiens): relations recorded in curated interaction databases

FABP2 interacts with AGR2 (IntAct/BioGRID) [PMID 25416956, 25910212]; ALDH1B1 (IntAct/BioGRID) [PMID 21988832]; CFTR (IntAct) [PMID 35156780]; TERF2IP (IntAct/BioGRID) [PMID 21044950].